Organism: Homo sapiens
Source: MSigDB 2026.2.Hs, GO biological process

Members (844):
CCDC117 TGFBR3 FBXO5 EMC10 CXCR2 THORLNC INSR IL11RA PRAME MIR93 ASH2L BLOC1S2 GLI1 FGF10 HMGN5 DDRGK1 LEF1 NOTCH3 PROX1 ZNF304 RPS4X HDAC1 IL31RA ZNF335 MIR10A
MPL MIRLET7B CHRD DERL2 APELA TIAM1 TSPYL5 IGF1R CSF1R MNAT1 PPP3CA LBH SASH3 INSM1 PITX2 MIR208A CX3CR1 FZD3 SPHK1 SCN5A CCR3 EDN2 NRG1 STAT3 CSNK2A1
IL6R ACTB NCK2 PRKCI CEACAM6 CAV3 CD47 CYBA MIR509-1 MIR200B PRAMEF22 NR5A2 PITX3 CD38 SRSF6 CCL14 MYB BIRC5 IL2 AQP11 CD81 PML CDH3 ITGB1BP1 C8orf17
IL12RB2 AGGF1 PRC1 TNFSF9 AKR1C3 CSF2 S100A6 INSL4 MIR214 CITED1 SERPINB7 BMP4 NAP1L1 HES1 CEP131 ACER2 CCNB1 PRKAA1 LAMB1 IRAK1 GPER1 CCKBR DRD2 GRN TBX1
REG3G CCNE1 EAPP NOTCH1 HNRNPU SHANK2 PYCARD HPN MVD ERN1 MAP3K7 PAK1 REG1B TLR9 CDH13 CDK2 S1PR3 POR DISP3 NANOGP1 GPR183 BAD CARTPT MYC RPL23
PRAMEF10 DLL1 PRNP CD4 CNOT6 SHH DISC1 TBX3 FBLN5 MZB1 CCDC88B MIR101-1 NOP2 THBS1 CD40LG GHRH KMT2D MIR320B2 NKX2-6 FLNA DNAJA2 SS18 NUS1 CCL19 HMGA2
IL10RB NMBR CALR FLT1 EPHB2 TSHR FGF9 NMB RICTOR TMIGD2 NPM1 CDC20 MIR495 N4BP2L2 CA3 IGF2 PRAMEF6 DMD IL1B BCL7C AVPR2 MIR20A FGF17 RPS6 FZR1
LIFR UFL1 MEIS1 SIRT6 CD74 GCNT2 TAC1 SHC1 FGF4 HLA-E BTK LRP2 PRAMEF26 BRD9 CD24 PPP1CC RGCC FGF18 BST2 MIR146A CNOT7 CD28 CEP43 CSF2RA REG1A
TRPM4 CD86 CCAR1 ZNF16 CCN1 EPO IL2RB PRAMEF12 FLT3 SOX4 NANOG CGA EFNB2 CD3E MIR141 MEF2D CHRNA7 CASC11 CDC7 GJA1 PAX2 IL24 IL3RA OSR1 MIR320E
MIR130A IL6 PRAMEF11 EPHA4 KRAS MIR320A PDPK1 NPY5R CARM1 IL10RA MIR222 IRAK4 VCAM1 RPRD1B PRKCH CXCL12 PLXNB3 STXBP4 PHIP EMP2 CSNK2A3 NLGN2 RYK MIR27A DDR2
PTPRC IL12RB1 BCL7A TOX CCR2 VAV3 CCL11 LRP5 TBX2 GLP2R IL18 ADAM10 BICRAL NEAT1 SMARCA2 FSHB HPGD FGF16 STX3 MIR27B CCL24 TCF3 MIR519D TSLP GHRL
HDAC2 COPS9 TIMP1 OSMR MIR17 PRKCA CASR HIF1A SSBP3 MIR23A PHB1 LEP TGFBR2 PDF TNF SMARCA4 HES5 MIR181B1 ACTL6A NME1 MST1R MATK PRAMEF4 IGF1 AVP
FGF7 IL12B RTKN2 HLA-DPA1 NCK1 MFN2 IL6ST NKX2-5 KLF5 JCAD CRIPTO TGM1 S1PR2 PPP1R16B FGF23 INS ANXA1 THPO LINC01134 HOXC10 LYN HAS2 IGFBP5 SMARCD3 IL2RG
FOXP1 RPS15A FOXE3 RASAL3 PTPN6 CX3CL1 HTR1B CNOT8 CLEC7A AREG PTEN BAMBI POU3F3 GATA6 THBS4 NKX3-1 VEGFD VASH2 CLEC11A FGF2 TNFRSF4 MEIS2 MIR301A CFLAR WNT7A
ITGA2 HHLA2 STAT1 BMP2 CRLF2 ACTL6B CDC42 EZH2 MAPK15 ADRA2A MIR132 PTK2B ICOSLG JAK2 HILPDA S100B ID2 TSC22D1 CNOT6L ITGA4 SLC7A5 PDCD10 IHH PIK3R1 WNT5A
CXCL10 FN1 FBLN1 IL13RA2 NFATC2 WNT1 MIR515-1 HCK PIK3CA MARCHF7 KIF20B BNC1 SFRP2 MEIS3 LGALS9 XCL1 CLCF1 MAZ HCLS1 GID8 E2F1 SHMT2 GDNF SDCBP STAMBP
PRAMEF19 CIB1 CSF2RB SAAL1 FCGR3A IL34 CBX8 MIR10B ADAMTS1 FGF5 NES SMAD4 SLC25A33 PRAMEF33 PID1 OCSTAMP AKT1 LACRT PIM1 NRAS KCNA5 TIRAP CDX2 MIF CD274
TGFB2 FGF22 IL1A RAB25 SMARCC1 HLA-DPB1 PDGFRA CD209 FERMT2 MIR29A TGFB3 MIR520A TP63 EDN1 FGF3 PRAMEF8 ELANE REG3A EPGN LILRB2 MIR657 GLCE SBNO1 CAPN1 DHX9
EPCAM CD1D IL7R SLC35F6 MMP12 WWTR1 CTF1 GAREM1 HMGB1 CDK1 FGFBP1 NACA TNFSF4 SINHCAF SOX15 IL5RA PTK2 AGTR1 KRT6A IL21 EREG CD70 XBP1 MEIS3P1 CXCL5
ZP4 AR PRLR MLXIPL FGF8 ITGB3 TNFSF12 PTHLH ERBB3 JUN GPBAR1 PLAG1 MIR26A1 PRDX3 KAT7 PDGFB BICRA PLA2G1B EGR4 IGFBP2 RTN4 RPTOR CD46 NODAL SAPCD2
BMPR1A HBEGF CCL26 TACR1 WDR62 CDC25B PDCL3 CR1 IL7 VSTM2A MAP2K5 FNTB HRAS LIG4 HAVCR2 CCPG1 ANG MIR320D1 NCCRP1 PRTN3 SCX VEGFC TPD52 POU3F2 SLC25A5
PRAMEF15 SLAMF1 SOX8 IRS1 ACVRL1 RELA IL11 EDN3 CLECL1 IL4 CDC6 PDX1 NME2 FGFR2 MIR1290 PIK3CD EXTL3 FOLR2 TNFAIP3 CDK4 AKR1C2 MAPK3 GAB2 CCND1 NOD2
DHPS ERBB2 FGFR1 BMI1 LAMC2 DYNAP FGF21 VIP CSF1 LEPR VEGFB NTF3 TJP1 WNT2 IL5 PRAMEF20 IFNG SP1 MIR520H CRKL IRS2 GHSR RHOG ZNF580 TRPC5
GATA2 NRP2 MDM2 NAMPT BCL7B FZD7 F2R CCND2 SERTAD1 PTPRN HTR2A SMARCD1 LIN28A PTN AGER HLA-DMB NTRK3 TTK EGFL7 GDF9 FOXM1 EGF FZD9 ITGAV HMOX1
TBX20 GNAI2 SIX2 IL15 STAT5A AQP1 PRAMEF1 LINC00941 IL3 ADRA1D ECM1 RBPJ MIR135B EDNRB HELZ CCNA2 MIR711 CHP2 TSPAN31 DBF4B CSF3R TFRC KDM4C PDGFRB FASTKD4
FGF19 AIF1 FER NR2E1 MMP9 HDAC4 TFAP2B OSM MEF2C CNBP SIRPG KIF14 RNF187 PGF GRM5 FGFR4 TBC1D8 IL9 GREM1 MIR21 ZNF703 HMGB2 FADD PTGFR MIR320C1
GDF2 IL12A ARNT FGF1 MYDGF PRAMEF27 OSR2 ZNF268 FLT3LG IL2RA SERPINF2 KDM1A TCF7L2 SYF2 YAP1 SPDYA ARNT2 IL10 KDR ADAM17 PRAMEF5 PRAMEF25 DLL4 MIR590 CCN4
LHX2 SSR1 PRAMEF7 CUL3 GHR NR4A3 NOTCH2 CRLF1 IL23R CD55 TMEM119 MIR199A1 MIR448 HLA-A EGR3 TNFSF13B GHRHR LIF CAMP TGFA JAML ACER3 AKT3 KIT CACUL1
SOX11 PDCD6 DCT CDCA7L MIR30B CXCR3 AGT PKHD1 RARA MIR320C2 CNTFR HTR2B BCL2 LTBP3 HPSE NR4A1 MIR320B1 GAS6 MMP2 EGFR LTA TNFSF13 CLDN5 SRPK2 TIPIN
CSF3 NTRK2 MIR19B1 NOX1 HTN3 TGFBR1 SLC25A27 ODAM FOSL1 PRAMEF14 LAMC1 MIR125B1 GFAP LTF ZFPM2 RBPMS2 FLT4 VEGFA PNP NANOGP8 MIR221 BTC AVPR1A GRK5 EBI3
PRAMEF17 FGF20 RASSF10 ATF3 CD6 SLC7A1 PRAMEF13 EGR1 SCG2 MIR499A SOX9 CAPNS1 ERAS CHRNB2 BMP10 MIR204 C5AR1 IL23A BMP6 TNFRSF11A MIR548C PPARD VIPR1 SEMA5A FASLG
FGFR3 ITGAX APLNR MIR372 CD276 CTNNB1 CLDN1 HTR1A FCRL3 SFRP1 NCKAP1L NPY TGFB1 FOXJ2 NRP1 LGMN SCAND3 TYK2 MAPK1 BCAR3 F3 NACC1 TCIRG1 P2RY6 PDGFD
PRKD1 CCL5 STX4 ZP3 BMP5 TRAF6 ESM1 MIR487B PDGFC PRKD2 MYD88 DNMT1 ERBB4 PRAMEF9 CD320 PDGFA MDK MIR126 TMEM250 ABL1 TNFRSF13C TERT LDLRAP1 APLN LRG1
BST1 ATF2 IL13 MIR503 S1PR1 MEGF10 CDKN1A FGF6 TEK PRAMEF2 PLCG1 TSPO RREB1 KITLG PRAMEF18 CDK6 DPP4 MIR320D2 SIRT1

Gene set: GOBP_POSITIVE_REGULATION_OF_CELL_POPULATION_PROLIFERATION
positive regulation of cell population proliferation
Exact source: GO:0008284
